nuclear transcription factor complex (GO:0044798)
Caenorhabditis elegans, WormEnrichr library GO Cellular Component GeneRIF

Set type: genes linked to the term through PubMed papers that mention both

Genes (60):
- aak-2 (5'-AMP-activated protein kinase catalytic subunit alpha-2)
- atfs-1 (Stress activated transcription factor atfs-1)
- ceh-23 (Homeobox protein ceh-23)
- ceh-34 (Homeobox protein ceh-34)
- cep-1 (Transcription factor cep-1)
- clp-1 (Calpain clp-1)
- crtc-1 (CREB-regulated transcription coactivator 1 homolog)
- daf-12 (Nuclear hormone receptor HR3;Nuclear hormone receptor family member daf-12)
- daf-16 (Forkhead box protein O)
- din-1 (Daf-12-interacting protein 1)
- dsh-2 (DiSHevelled related)
- elt-3 (Transcription factor elt-3)
- eya-1 (Protein phosphatase eya-1)
- frk-1 (Fer-related kinase 1)
- glp-1 (glp-1/Notch intracellular domain)
- gmeb-1 (SAND domain-containing protein)
- hda-1 (Histone deacetylase 1)
- hlh-30 (Helix-loop-helix protein 30)
- hpk-1 (Homeodomain-interacting protein kinase 1)
- hsf-1 (Heat shock transcription factor hsf-1)
- hsp-16.2 (Heat shock protein hsp-16.2;SHSP domain-containing protein)
- hsp-90 (Heat shock protein 90)
- isp-1 (Cytochrome b-c1 complex subunit Rieske, mitochondrial)
- jmjd-3.1 (JmjC domain-containing protein;Lysine-specific demethylase jmjd-3.1)
- let-7 (ncRNA)
- lin-15A (Protein lin-15A)
- lin-28 (Protein lin-28)
- lin-3 (EGF-like domain-containing protein;Protein lin-3)
- lin-41 (Protein lin-41)
- lin-56 (Protein lin-56)
- lin-7 (Protein lin-7 homolog)
- lit-1 (Serine/threonine kinase NLK)
- lrr-1 (PIF1/LRR1 pleckstrin homology domain-containing protein)
- lsm-1 (U6 snRNA-associated Sm-like protein LSm1)
- lsm-3 (U6 snRNA-associated Sm-like protein LSm3)
- mdt-15 (Mediator of RNA polymerase II transcription subunit 15)
- mig-5 (Segment polarity protein dishevelled homolog mig-5)
- myrf-1 (Myelin regulatory factor homolog 1, N-terminal)
- myrf-2 (Myelin regulatory factor homolog 2, N-terminal)
- nfyb-1 (Nuclear transcription factor Y subunit nfyb-1)
- nfyc-1 (Nuclear transcription factor Y subunit nfyc-1)
- nhr-25 (Nuclear hormone receptor family member nhr-25)
- nhr-49 (NR LBD domain-containing protein;Nuclear hormone receptor family member nhr-49)
- oma-1 (CCCH-type zinc finger protein oma-1)
- oma-2 (CCCH-type zinc finger protein oma-2)
- par-4 (Serine/threonine-protein kinase par-4)
- pop-1 (Protein pop-1)
- pph-5 (Serine/threonine specific protein phosphatases domain-containing protein;Serine/threonine-protein phosphatase 5)
- set-1 (Histone-lysine N-methyltransferase set-1;SET domain-containing protein)
- sir-2.1 (NAD-dependent protein deacetylase sir-2.1)
- skn-1 (BZIP domain-containing protein;Protein skinhead-1)
- snpc-4 (snRNA-activating protein complex subunit 4 homolog)
- sox-2 (HMG box domain-containing protein;Transcription factor sox-2)
- sys-1 (Beta-catenin homolog sys-1)
- taf-4 (Transcription initiation factor TFIID subunit 4)
- tbx-2 (T-box protein 2)
- tpk-1 (thiamine pyrophosphokinase 1)
- wdr-23 (DDB1- and CUL4-associated factor 11 homolog)
- wrm-1 (Armadillo repeat-containing protein wrm-1)
- xrep-4 (F-box domain-containing protein)
